# amphotericin b BOSS

Organism: Homo sapiens
Source: Enrichr library DSigDB
Set type: genes related to a drug: targets, kinase assay hits, perturbation signatures and literature links
Resource: http://tanlab.ucdenver.edu/DSigDB/DSigDBv1.0/

Genes (36):
ABCA1, AGRP, ALB, ATP1B1, ATP8A2, CD4, CDT1, CSF2, CSF3, CYP1A2, CYP2C9, CYP2D6, CYP3A4, CYP51A1, CYREN, DHRS9, ERG, GLI2, HBB, HSD17B10, IFNG, IL10, IL6, ITS, KRIT1,
KSR1, LDHA, NFE2L2, NR1H4, NR3C1, OPTN, SERPINF2, SLC17A5, SLC7A1, TNF, USO1
